Gene set: H3K4me1_CD4 Memory Primary Cells
Species: Homo sapiens
Database: Harmonizome dataset Roadmap Epigenomics Histone Modification Site Profiles
Set type: histone modification site profile
Association: gene-histone modification site profile associations by modification of histone near gene in cell or tissue
Measurement: histone DNA-binding by ChIP-seq

Genes (2166):
A2M, A4GALT, AAAS, AAMP, AASDH, ABAT, ABCA17P, ABCA3, ABCB4, ABCB7, ABCC4, ABCC5, ABCD1, ABCD2, ABCG1, ABCG2, ABCG4, ABHD1, ABHD11, ABHD15, ABHD17A, ABHD6, ABL1, ABLIM2, ABLIM3,
ABRAXAS1, ABTB2, ACAD9, ACADS, ACAP1, ACCS, ACHE, ACOT7, ACOT9, ACOXL, ACP5, ACRBP, ACSF2, ACSM3, ACSS2, ACTN2, ACY1, ADAM22, ADAM8, ADAMTS1, ADAMTS10, ADAMTS6, ADAMTS7, ADAMTSL5, ADAP2,
ADCK1, ADCK5, ADGRB3, ADGRL1, ADGRV1, ADH5, ADM2, ADORA2B, ADPRH, ADPRM, ADRA1B, ADRA2A, ADRB1, ADRM1, AFF3, AFG1L, AGA, AGAP11, AGBL2, AGPAT5, AGTPBP1, AGTRAP, AHCYL1, AHCYL2, AHI1,
AHI1-DT, AHSA1, AIG1, AK1, AK4, AK5, AK8, AK9, AKAP7, ALDH18A1, ALDH1A2, ALDH1B1, ALDH2, ALDH5A1, ALDH6A1, ALG1, ALG12, ALG14, ALG2, ALG8, ALKAL2, ALKBH1, ALKBH4, ALKBH6, ALPK2,
ALPL, ALYREF, AMACR, AMBRA1, AMDHD1, AMOTL2, AMPD3, ANAPC1, ANAPC11, ANAPC13, ANAPC2, ANGPTL4, ANKDD1A, ANKLE1, ANKRD18B, ANKRD18DP, ANKRD26, ANKRD29, ANKRD30BL, ANKRD31, ANKRD35, ANKRD49, ANKRD50, ANKRD53, ANKRD9,
ANKS3, ANKS6, ANO10, ANTKMT, ANTXR1, ANXA4, AOPEP, AOX1, AP1S1, AP3B2, APBA2, APBA3, APBB2, APC2, APIP, APLN, APOBEC3C, APOBEC4, APOC1, APOL2, APOL6, APOO, APRT, ARAP3, ARC,
AREL1, ARFGEF3, ARG2, ARHGAP19, ARHGAP19-SLIT1, ARHGAP22, ARHGAP23, ARHGAP31, ARHGAP33, ARHGAP44, ARHGEF1, ARHGEF10, ARHGEF16, ARHGEF28, ARHGEF37, ARHGEF40, ARID3C, ARIH2OS, ARL11, ARL3, ARL5C, ARL6, ARL6IP1, ARMC2, ARMC3,
ARMC9, ARMCX3, ARMCX5, ARMCX5-GPRASP2, ARMH1, ARMH4, ARRDC2, ARRDC4, ARSA, ART5, ASAH1, ASAH2B, ASAP3, ASB13, ASB8, ASCL4, ASIC1, ATAD3B, ATF6B, ATG2B, ATG4A, ATG4D, ATG9A, ATP10D, ATP1A3,
ATP1B2, ATP2C1, ATP5F1B, ATP5MC1, ATP5ME, ATP5PD, ATP6V0A1, ATP6V1C2, ATP6V1F, ATP6V1G1, ATP8B3, ATRN, AUP1, AURKB, AVEN, AVPI1, AXDND1, B3GALT4, B3GAT1, B3GAT2, B3GLCT, B3GNT4, B4GALNT1, B4GALNT3, B4GALT6,
B9D2, BAD, BAG2, BAG5, BAIAP2, BAIAP2L1, BAIAP3, BAP1, BAZ1A, BAZ2B, BBS10, BBS12, BBS4, BBS7, BBS9, BBX, BCAR3, BCAS3, BCAT1, BCAT2, BCCIP, BCKDHA, BCKDK, BCL11A, BCL6B,
BCO1, BCO2, BCOR, BCRP2, BEND4, BEND6, BEX2, BHLHE23, BHLHE41, BICDL1, BICDL3P, BIRC5, BIVM, BLM, BLOC1S2, BLOC1S5, BLOC1S5-TXNDC5, BLZF1, BMAL2, BMI1, BMP3, BMP6, BMS1P4, BNIP1, BNIP3L,
BNIP5, BOK-AS1, BOLA1, BOLA3, BOLA3-DT, BPHL, BPI, BRCA1, BRCC3, BRD3OS, BRF1, BRF2, BRIX1, BRME1, BRMS1L, BRPF1, BRSK2, BSCL2, BST1, BST2, BTBD9, BTG3, BTN1A1, C10orf95, C11orf91,
C12orf56, C14orf132, C14orf39, C15orf40, C16orf46, C16orf95, C18ORF21, C19orf44, C1orf115, C1orf122, C1orf174, C1orf198, C1orf220, C1orf226, C1orf52, C1orf53, C1QL3, C1QL4, C1QTNF1, C1QTNF2, C1R, C1RL, C20orf96, C22orf23, C2CD3,
C3orf62, C3orf80, C4orf36, C4orf46, C5orf15, C5orf24, C5orf52, C5orf63, C6orf52, C7orf57, C8orf33, C9orf43, CA13, CABLES1, CABLES2, CACNA1E, CACNA1H, CACNB4, CADM4, CALB2, CALCB, CALR3, CALY, CAMSAP3, CAND2,
CAPN15, CAPN5, CAPNS1, CAPZA2, CASC15, CASP7, CATSPERE, CBR3, CBS, CBX2, CBY1, CC2D1A, CC2D2A, CC2D2B, CCDC110, CCDC122, CCDC124, CCDC13, CCDC136, CCDC138, CCDC149, CCDC150, CCDC163, CCDC169, CCDC169-SOHLH2,
CCDC171, CCDC175, CCDC180, CCDC181, CCDC183, CCDC184, CCDC24, CCDC25, CCDC28B, CCDC34, CCDC38, CCDC39, CCDC40, CCDC43, CCDC83, CCKBR, CCNA1, CCNB2, CCNE2, CCNF, CCPG1, CCRL2, CCSER1, CCT2, CD244,
CD302, CD34, CD37, CD40, CD6, CD72, CD81, CD8A, CD93, CDAN1, CDC20, CDC20B, CDC25A, CDC25B, CDC25C, CDC42, CDC42EP2, CDCA2, CDCA5, CDCA7, CDH23, CDH24, CDK18, CDK19, CDK20,
CDK2AP1, CDK5RAP3, CDKL1, CDKL2, CDKL5, CDKN2A-AS1, CDKN2AIP, CDKN2B, CDS1, CDT1, CDYL2, CEBPA, CEBPE, CECR3, CECR7, CELF6, CELSR2, CELSR3, CEMIP, CENATAC, CENPB, CENPF, CENPH, CENPK, CENPL,
CENPM, CENPO, CENPS, CENPS-CORT, CENPU, CENPW, CEP126, CEP131, CEP135, CEP152, CEP170B, CEP41, CEP63, CEP70, CEP89, CERCAM, CERS2, CFAP119, CFAP126, CFAP206, CFAP20DC, CFAP210, CFAP221, CFAP263, CFAP276,
CFAP299, CFAP36, CFAP410, CFAP43, CFAP65, CFAP69, CFAP70, CFAP90, CFAP91, CFAP92, CFAP95, CFAP97D1, CFL1, CH25H, CHAC1, CHAD, CHAF1B, CHCHD10, CHCHD5, CHCHD6, CHD9, CHEK1, CHEK2, CHFR, CHGB,
CHLSN, CHMP3, CHMP4B, CHMP4C, CHMP6, CHRNA5, CHRNA6, CHRNA7, CHRNB4, CHST10, CHURC1, CHURC1-FNTB, CIAO2B, CIAO3, CIAPIN1, CIDECP1, CIMAP3, CIMIP2C, CIMIP6, CIP2A, CISD2, CIT, CITED4, CLDN1, CLDN12,
CLDN3, CLEC14A, CLEC7A, CLGN, CLIC3, CLIC5, CLIP2, CLMB, CLMN, CLMP, CLN3, CLPTM1, CLUL1, CMC4, CMPK2, CMTM3, CMTM4, CNN2, CNPY1, CNR1, CNR2, CNRIP1, CNTFR, CNTN5, COA4,
COA6, COA8, COCH, COG6, COL14A1, COL19A1, COL23A1, COL25A1, COL6A1, COMMD1, COMMD2, COMMD4, COMMD7, COMT, COPA, COPG1, COPG2, COPRS, COPS5, COPS7B, COPS9, COQ3, COQ5, COQ6, COQ8B,
COQ9, CORO1C, CORO7, CORO7-PAM16, COX11, COX15, COX5B, COX6C, COXFA4L3, CPAP, CPEB1, CPED1, CPNE4, CPNE9, CPSF4, CPT1C, CPT2, CPXM1, CRABP2, CRAT, CREB3L3, CREG1, CREG2, CRELD1, CRELD2,
CRIM1, CRIP3, CRMA, CROT, CRPPA, CRTAP, CRTC2, CRY2, CRYBA2, CSF2, CSF2RA, CSNK1D, CSNK1G1, CSRP2, CSTPP1, CT62, CTDSPL, CTH, CTNNBIP1, CTNS, CTRB1, CTSF, CTSH, CTTN, CTTNBP2NL,
CUEDC1, CUL5, CUTC, CWC25, CXCL10, CXCL16, CXorf58, CYB561A3, CYB5B, CYB5D1, CYB5R1, CYB5R2, CYBRD1, CYFIP1, CYP24A1, CYP26A1, CYP26B1, CYP26C1, CYP27A1, CYP2J2, CYP2S1, CYP39A1, CYP4F12, CYP4F22, CYRIA,
CYSTM1, CZIB, DAB2, DACT3, DAPK2, DARS2, DBF4B, DBI, DBN1, DCAF16, DCAF4, DCBLD1, DCBLD2, DCHS2, DCTN2, DDAH1, DDB1, DDIT4L, DDX11L2, DDX28, DDX39B, DDX51, DDX54, DDX60, DEGS2,
DEMA1, DENND2C, DENND6B, DEPDC1, DEPDC1B, DEPTOR, DERA, DERL3, DET1, DGAT2, DGKA, DGKD, DGKG, DGKH, DGKI, DGLUCY, DHDH, DHFR, DHRS1, DHRS11, DHRS4, DHX35, DHX38, DIABLO, DIAPH2,
DIAPH3, DIP2B, DIPK1B, DIRC3, DISP2, DIXDC1, DKK2, DKKL1, DLAT, DLEC1, DLL3, DLX1, DLX5, DMAP1, DMBT1, DMC1, DMRTA1, DMRTA2, DMWD, DNAAF1, DNAAF11, DNAAF2, DNAAF3, DNAAF4-CCPG1, DNAAF5,
DNAAF8, DNAAF9, DNAH10, DNAH11, DNAH3, DNAH6, DNAI7, DNAJB12, DNAJC13, DNAJC21, DNAJC28, DNAJC30, DNAJC8, DNAL1, DNAL4, DNER, DNLZ, DNM1, DNM3, DNMBP, DNTTIP1, DOCK7, DOCK8-AS1, DOK1, DOK4,
DOK6, DOP1A, DOP1B, DPEP2, DPH2, DPP7, DPY19L1, DPY19L2, DPY19L3, DPY19L4, DPYSL4, DPYSL5, DRAXIN, DRC2, DRD1, DSCC1, DSEL, DSN1, DSP, DSTYK, DTD2, DTWD2, DTX3, DTX4, DUOXA1,
DUS2, DUS3L, DUSP1, DUSP19, DUSP22, DUSP3, DUSP8, DUSP9, DVL2, DXO, DYNC1H1, DYNC2H1, DYNC2LI1, DYNLRB2, DYRK1B, DYSF, DZANK1, E2F2, E2F5, E2F8, ECHDC3, ECI2, ECPAS, ECRG4, EDARADD,
EDN1, EEF1AKMT2, EEF1AKMT3, EEF1B2, EEF1DP3, EFCAB12, EFCAB13, EFCAB6, EFCAB7, EFHB, EFNA3, EFNA4, EFNB3, EGFEM1P, EGFLAM, EGR2, EIF1AY, EIF2A, EIF2AK2, EIF2B1, EIF2B5, EIF4E, EIF4E1B, EIF5B, ELAPOR1,
ELAPOR2, ELAVL3, ELK4, ELL3, ELMOD2, ELMOD3, ELOVL3, ELP5, EMBP1, EMC9, EME2, EML1, EMP1, EMSY, ENAH, ENGASE, ENHO, ENKD1, ENO3, ENO4, ENPP1, ENPP4, ENPP7, ENTPD7, EPB41L2,
EPB41L4A, EPB41L5, EPGN, EPHA3, EPHA7, EPHB4, EPHB6, EPHX1, EPHX3, EPN3, EPOP, ERAL1, ERAP2, ERBB3, ERC1, ERC2, ERCC1, ERCC8, EREG, ERG, ERGIC3, ERICH5, ERICH6, ERLIN2, ERMARD,
ERRFI1, ESPN, ESR2, ESRP1, ESRP2, ETFDH, ETNK2, ETNPPL, ETV4, ETV5, EVA1B, EVI5L, EVX1, EXD3, EXO1, EXO5, EXOC8, EXPH5, F2RL1, F2RL2, F2RL3, FA2H, FAAP100, FAAP24, FABP3,
FADS3, FAHD2A, FAIM, FAM111B, FAM120A2P, FAM124A, FAM124B, FAM131A, FAM135A, FAM13C, FAM151B, FAM156A, FAM161B, FAM162A, FAM162B, FAM163A, FAM167A, FAM169A, FAM171B, FAM177A1, FAM201A, FAM20A, FAM215A, FAM216A, FAM218A,
FAM221B, FAM222A, FAM222B, FAM234A, FAM234B, FAM32A, FAM3B, FAM43A, FAM47E-STBD1, FAM50B, FAM53C, FAM78B, FAM81A, FAM86HP, FAM89A, FAM89B, FAM8A1, FANCA, FANCD2, FANCE, FANCG, FARS2, FASN, FBF1, FBLN5,
FBXL15, FBXL18, FBXL6, FBXO16, FBXO22, FBXO3, FBXO30, FBXO48, FBXO6, FBXO9, FBXW9, FCF1, FDX2, FDXACB1, FECH, FER, FERMT3, FERRY3, FFAR2, FGF12, FGF22, FGF8, FGF9, FGFBP3, FGFR4,
FGFRL1, FHIP2B, FHIT, FHL1, FHOD3, FIG4, FIGNL1, FIRRM, FJX1, FKBP7, FKBP9, FLJ36777, FLJ42393, FLT3, FLYWCH2, FN1, FN3KRP, FNDC1, FNDC11, FNDC4, FOSB, FOSL1, FOXD1, FOXE1, FOXH1,
FOXI3, FOXL2, FOXL2NB, FOXRED2, FRAS1, FREM3, FRMD4B, FRMD5, FRMD8, FRRS1, FRZB, FSAF1, FTCDNL1, FUCA2, FURIN, FUT8, FUZ, FXYD7, FZD3, FZD5, FZD6, GAA, GABRD, GADD45G, GADL1,
GALNT3, GALR1, GAN, GAREM1, GARS1, GAS2L3, GAS6, GASK1A, GATA4, GATB, GBP6, GBX1, GCA, GCC1, GCDH, GCNT1, GCOM1, GCSH, GDAP1, GDE1, GDF3, GEM, GEMIN8, GFI1B, GFM1,
GFPT2, GGA1, GGA3, GGH, GGN, GHDC, GHRL, GHSR, GINM1, GINS1, GINS3, GINS4, GIPC2, GJB6, GJC3, GJD3, GK, GLI1, GLIS3, GLMP, GLS2, GLT8D2, GNA14, GNAL, GNAZ,
GNB4, GNG11, GNG4, GNMT, GNPAT, GOLGA1, GOLGA2, GOLIM4, GOLT1A, GOLT1B, GON7, GORASP2, GOT2, GPALPP1, GPAM, GPATCH3, GPATCH4, GPC5, GPER1, GPN3, GPR137, GPR137B, GPR153, GPR162, GPR171,
GPR176, GPR3, GPRASP3, GPRC5A, GPRC5B, GPRC5C, GPRIN2, GPS1, GPT2, GRAMD1C, GRB7, GREM1, GRHL1, GRHL2, GRIA4, GRIN2D, GRK3, GRM8, GRN, GRWD1, GSC, GSDMA, GSDMD, GSK3A, GSN,
GSPT1, GSPT2, GSTA4, GSTM4, GSTP1, GSTT1, GSTZ1, GTF2H3, GTF2H5, GTPBP1, GTPBP4, GTSE1, GTSE1-DT, GUCY2D, GVINP1, GXYLT2, GZMH, GZMM, H1-0, H2AC15, H2AC8, H2AJ, H2BC10, H2BC17, H2BC8,
H2BC9, H3C11, H3C12, H4C3, H4C8, HAND2, HAND2-AS1, HAP1, HARS1, HARS2, HAS2, HAS3, HAUS4, HAUS7, HAVCR2, HBM, HCG25, HCK, HCN2, HDHD3, HEATR5A, HECTD2, HECTD3, HELQ, HELZ2,
HENMT1, HERC5, HERPUD1, HES1, HES2, HES4, HES6, HEYL, HFE, HHAT, HIBADH, HIGD2B, HIKESHI, HILPDA, HIP1, HIRIP3, HK3, HLA-H, HLA-L, HLX, HMCN1, HMGA2, HMGCL, HMHB1, HMOX1,
HMSD, HNRNPU, HNRNPUL1, HOOK1, HOPX, HOTAIRM1, HOXA1, HOXA2, HOXC4, HOXC5, HOXC6, HOXC8, HOXC9, HOXD1, HOXD13, HOXD9, HPCAL4, HPSE, HRH2, HROB, HS3ST1, HSBP1L1, HSCB, HSD11B1, HSD11B1L,
HSD17B14, HSD52, HSDL1, HSF5, HSPA12A, HSPA2, HSPA4L, HSPH1, HTR2A, HTR2B, HTRA1, HTRA2, HVCN1, HYAL3, HYI, IBA57, ICA1L, ICAM1, ID1, IDH3G, IDNK, IDS, IER5, IER5L, IFI27L2,
IFRD1, IFRD2, IFT172, IFT20, IFT22, IFT52, IFT81, IFT88, IFTAP, IGDCC4, IGF2BP1, IGFBP2, IGFBP6, IGFLR1, IGHMBP2, IGSF3, IGSF9, IK, IKBKG, IL12A, IL12RB2, IL18BP, IL18R1, IL27RA, IL36R,
IL6, IL7, IMP4, INA, INAFM1, ING4, ING5, INGX, INO80E, INPP4B, INPP5E, INSIG1, INTS1, INTU, IPO7, IQCK, IQGAP3, IQUB, IRAK1BP1, IRF2BP2, IRF6, IRGM, IRX4, IRX5, ISCU,
ISM1, ISM2, ISOC2, ITGA1, ITGA2, ITGA3, ITGAV, ITGAX, ITGB3, ITGB3BP, ITGB7, ITGB8, ITIH5, ITPKC, JAM2, JAM3, JAZF1, JHY, JOSD2, JUP, KAAG1, KANK1, KANK2, KANK3, KANSL3,
KASH5, KATNAL2, KCNA1, KCND1, KCNH1, KCNH3, KCNH4, KCNJ2, KCNJ5-AS1, KCNJ8, KCNK13, KCNMB4, KCNN3, KCNQ1, KCNQ5, KCNS3, KCNT2, KCTD11, KCTD2, KCTD5, KDELR2, KDELR3, KDF1, KDM6B, KGD4,
KHDRBS3, KHK, KIAA0232, KIAA0930, KIAA1143, KIAA1958, KIF13A, KIF13B, KIF14, KIF15, KIF18B, KIF23, KIF26B, KIF27, KIF7, KIRREL2, KITLG, KIZ, KL, KLC4, KLF4, KLF9, KLHDC8B, KLHDC9, KLHL2,
KLHL23, KLHL26, KLHL28, KLHL35, KLHL8, KMO, KNOP1, KRABD1, KRABD3, KREMEN1, KREMEN2, KRI1, KRT19, KRT33B, KRT36, KRTAP16-1, KSR2, L3MBTL1, LAMA3, LAMA4, LAMA5, LAMB1, LAMTOR2, LAPTM4B, LARS2,
LAS1L, LCA5, LCORL, LDLRAD4, LEKR1, LENG1, LGR5, LHFPL6, LHPP, LIG1, LILRP2, LIMA1, LIMK1, LIN28A, LIN52, LIN9, LINC00173, LINC00299, LINC00312, LINC00324, LINC00336, LINC00471, LINC00475, LINC00526, LINC00574,
LINC00652, LINC00685, LINC00852, LINC01558, LINC01599, LINC02381, LINC02913, LINC03033, LINC03042, LIPG, LIPT1, LIX1L, LKAAEAR1, LLGL2, LMBR1, LMBRD2, LMF2, LMNB1, LMO1, LOC100129046, LOC100129518, LOC100129620, LOC100130872, LOC100130950, LOC100131347,
LOC100131655, LOC100132891, LOC100192426, LOC100240735, LOC100268168, LOC100270746, LOC100288974, LOC100289673, LOC100499484, LOC100505715, LOC100506136, LOC100506178, LOC100506388, LOC100506474, LOC100506688, LOC100506801, LOC100507053, LOC100507250, LOC100507346, LOC100507462, LOC100507600, LOC113230, LOC148709, LOC152225, LOC153684,
LOC155060, LOC283194, LOC283335, LOC284798, LOC339529, LOC339803, LOC389705, LOC391322, LOC440028, LOC440461, LOC554206, LOC554223, LOC642846, LOC643542, LOC643770, LOC643923, LOC645434, LOC727710, LOC728024, LOC728084, LOC728392, LOC728743, LOC730101, LPAR3, LPCAT4,
LPIN3, LRFN3, LRFN5, LRGUK, LRP2, LRP4, LRP6, LRRC1, LRRC10B, LRRC20, LRRC23, LRRC25, LRRC28, LRRC3, LRRC34, LRRC41, LRRC45, LRRC49, LRRC70, LRRC8E, LRRCC1, LRRK1, LRRN3, LRWD1, LSM10,
LTC4S, LTK, LY86, LYN, LYRM2, LZIC, MACF1, MACROD1, MACROH2A1, MAD2L1, MAD2L2, MADD, MAFG-AS1, MAGOHB, MAK, MAK16, MAML2, MAN2B2, MAN2C1, MANEA, MAP1LC3B2, MAP2K2, MAP2K4, MAP3K12, MAP3K21,
MAP4K1, MAP6, MAPK11, MAPK15, MAPK1IP1L, MAPK8IP1, MAPKAPK5, MAPKAPK5-AS1, MAPRE3, MARCHF3, MARCHF4, MARCKS, MARK1, MAST2, MAST4, MAT2B, MATCAP1, MATN3, MAU2, MBD2, MBLAC2, MBOAT2, MCC, MCEE, MCM10,
MCM2, MCM3, MCM9, MCMDC2, MCRIP1, MCRS1, MDFI, ME3, MECOM, MED11, MED19, MED29, MED6, MED8, MEF2B, MEGF8, MELTF, MELTF-AS1, MERTK, MESP2, MEST, METAP1D, METTL1, METTL14, METTL2A,
MEX3D, MFSD2A, MGC72080, MGMT, MIB2, MICAL3, MICALL2, MICU1, MICU3, MID2, MINDY4, MINPP1, MIPEP, MIR103B2, MIR1207, MIR1248, MIR1292, MIR1304, MIR1470, MIR148A, MIR152, MIR1914, MIR1915HG, MIR196B, MIR1976,
MIR210, MIR2110, MIR2682, MIR301A, MIR3136, MIR3148, MIR3178, MIR320A, MIR3621, MIR3650, MIR3655, MIR365A, MIR3665, MIR3677, MIR3913-1, MIR3913-2, MIR3944, MIR4269, MIR4298, MIR4305, MIR4322, MIR4471, MIR4474, MIR4488, MIR4648,
MIR4678, MIR4692, MIR4707, MIR4708, MIR4710, MIR4729, MIR4734, MIR4740, MIR4753, MIR4774, MIR4777, MIR4795, MIR568, MIR580, MIR589, MIR596, MIR600, MIR615, MIR885, MIR92A1, MIS18A, MKS1, MLC1, MLF1, MLST8,
MMAB, MMACHC, MMP11, MMP15, MMP24, MMP28, MMRN1, MNAT1, MNS1, MOGAT1, MORF4L1, MOS, MPC1, MPG, MPHOSPH10, MPP1, MPP3, MPV17, MPV17L2, MPZL2, MRC2, MRE11, MRGPRX2, MRI1, MRPL10,
MRPL11, MRPL12, MRPL2, MRPL20, MRPL21, MRPL38, MRPL4, MRPL43, MRPL46, MRPL54, MRPL55, MRPL57, MRPS11, MRPS16, MRPS18C, MRPS22, MRPS23, MRPS24, MRTFB, MS4A1, MSH3, MSS51, MST1, MT1A, MT1DP,
MT1E, MT1F, MT1IP, MT1X, MT3, MTA3, MTCP1, MTFR1L, MTHFD1L, MTHFD2L, MTIF2, MTMR6, MTMR8, MTURN, MTX1, MTX2, MTX3, MVB12A, MVD, MVK, MX1, MXRA8, MYADM, MYCBP, MYCBPAP,
MYCL, MYCN, MYCNOS, MYG1, MYH11, MYL6B, MYLK, MYO18A, MYO19, MYO1C, MYO1D, MYO1E, MYO1G, MYO5B, MYO6, MYOF, MYOM2, MYRF, MYZAP, N4BP2, NAA40, NAA60, NAA80, NAE1, NAGPA,
NANP, NAPB, NAPRT, NARF, NAT14, NAT16, NATD1, NAXE, NBEA, NBL1, NBN, NBPF1, NBPF3, NBR2, NCAPD2, NCAPG, NCAPH, NCCRP1, NCKAP5L, NCKIPSD, NCLN, NCMAP, NCOA7, NCOR1, NDNF,
NDUFA11, NDUFA2, NDUFA7, NDUFAF1, NDUFAF2, NDUFB6, NDUFS1, NDUFS7, NDUFV1, NEDD4, NEDD4L, NEIL1, NEIL2, NEK10, NEK2, NEK4, NEK5, NET1, NEU1, NEURL3, NEUROG2, NEUROG3, NEXN, NFATC4, NFE2,
NFIL3, NFIX, NFKBIB, NGDN, NHLRC1, NHLRC2, NIBAN2, NIBAN3, NICN1, NIF3L1, NIFK, NIM1K, NINL, NIPAL1, NIPAL4, NIT2, NKAIN1, NKD1, NKG7, NKX3-1, NMBR, NME7, NME9, NMNAT1, NMNAT3,
NMU, NMUR1, NNT, NOC4L, NOCT, NODAL, NOLC1, NOP9, NOS1AP, NOVA2, NPHP1, NPL, NPM3, NPPC, NPR1, NPR3, NPY1R, NQO1, NRG2, NRGN, NRP2, NSFL1C, NSMAF, NSMCE4A, NSUN5,
NT5C1A, NT5C2, NT5DC2, NT5E, NT5M, NTAN1, NTHL1, NTN3, NTRK3, NUBPL, NUDT1, NUDT12, NUDT13, NUDT14, NUDT15, NUDT16L1, NUDT17, NUDT18, NUDT8, NUF2, NUFIP1, NUMA1, NUMBL, NUP107, NUP85,
NVL, NXN, NXPH1, NXT1, OAS1, OAZ3, ODC1, OGFOD3, OGG1, OGN, OLFML2A, OLFML2B, OLIG1, OPA3, OPLAH, OR10P1, OR1F2P, OR4C3, OR4D1, OSBP2, OSBPL1A, OSBPL5, OSBPL6, OSCP1, OTOP2,
OTUB1, OVOL2, OXNAD1, OXR1, OXT, P2RX6, P2RX6P, P2RX7, P2RY1, P3H4, P4HA3, PA2G4, PAAF1, PABPC1L, PABPN1, PACRG, PACSIN3, PADI2, PAF1, PAFAH2, PAH, PAK1, PAK4, PALD1, PALM3,
PAM, PAM16, PAN2, PANK4, PAOX, PAPLN, PAPSS1, PARD3B, PARP12, PARP15, PARP9, PARPBP, PARS2, PASK, PAWR, PAX2, PBK, PBXIP1, PC, PCBD1, PCCB, PCDH1, PCDH12, PCDH17, PCDH18,
PCDH9, PCDHAC1, PCGF6, PCNA, PCOTH, PCP4L1, PCSK4, PDCD1LG2, PDCD2L, PDE1B, PDE5A, PDE6G, PDE7B, PDE9A, PDGFB, PDGFRL, PDHX, PDIA5, PDLIM3, PDP2, PDSS1, PDSS2, PDX1, PDZD9, PEAR1,
PEBP1, PEG10, PEMT, PEPD, PERP, PES1, PET100, PEX11A, PEX11G, PEX14, PEX5L, PFKFB2, PFKFB4, PFKM, PFN4, PGAP3, PGCKA1, PGD, PGF, PGLS, PGM2L1, PHACTR4, PHB1, PHC1, PHETA1,
PHF24, PHF7, PHF8, PHLDA2, PHLDB3, PHOSPHO1, PHOSPHO2, PHOSPHO2-KLHL23, PI16, PIAS3, PIBF1, PICALM, PICK1, PIGA, PIGB, PIGG, PIGU, PIGW, PIK3AP1, PIK3CB, PIK3CG, PIK3R3, PIK3R6, PIMREG, PIN4,
PINK1, PIP4K2C, PIP5K1B, PITPNA, PITPNB, PITPNM1, PITX3, PKD2L2, PKMYT1, PKN3, PLA2G4A, PLA2G4C, PLA2R1, PLAAT5, PLAUR, PLBD2, PLCXD1, PLD1, PLEKHA7, PLEKHG1, PLEKHG4, PLEKHH3, PLEKHM3, PLIN3, PLIN5,
PLK1, PLK2, PLOD1, PLPPR5, PLS1, PLXNA2, PLXND1, PMEL, PMEPA1, PMM2, PNKD, PNKP, PNMA1, PNMT, PNP, PNPLA2, POC1A, PODXL, POGZ, POLA2, POLD1, POLD2, POLD4, POLDIP2, POLE3,
POLH, POLQ, POLR1C, POLR1G, POLR2F, POLR2J4, POLR2L, POLR2M, POLR3B, POLR3D, POLR3F, POLR3H, POM121L2, POMC, POMT2, PON3, POP1, POP4, POPDC1, PORCN, POU2AF1, PRKN, PRMT2IP, PRXL2A, QNG1,
RAMAC, RBIS, REDIC1, RIDA, RIPOR3, RNF32-DT, RRM2, RTL8A, RTL8B, RTL8C, SACK1F, SANBR, SIRAL2, SLC33A2, SLC61A1, SLC67A2, SLF2, SNHG28, SNHG32, SPACA9, SPMIP4, STUM, TEDC2, TENT5B, TIMCC,
TMEM266, TMEM272, TOGARAM1, TOP6BL, TRIR, TSLIG2, TWNK, VIRMA, VMA22, VPS35L, WASHC2C, WASHC3, WDCP, WHRN, ZNF473CR, ZNF875
